positive regulation of developmental process
Mus musculus, Gene Ontology annotations

Any process that activates or increases the rate or extent of development, the biological process whose specific outcome is the progression of an organism over time from an initial condition (e.g. a zygote, or a young adult) to a later condition (e.g. a multicellular animal or an aged adult).

Identifier: GO:0051094
Synonyms: up regulation of developmental process; up-regulation of developmental process; upregulation of developmental process
Parent terms: is a positive regulation of biological process; is a regulation of developmental process
Regulates: positively regulates developmental process
Child terms with annotated genes: positive regulation of germinal center formation (5); positive regulation of mitochondrial fusion (7); positive regulation of mammary gland epithelial cell proliferation (8); positive regulation of embryonic development (25); positive regulation of cell differentiation (1041); positive regulation of epidermis development (34); positive regulation of isotype switching (31); positive regulation of retinal cell programmed cell death (1); positive regulation of muscle organ development (26); positive regulation of developmental growth (227); positive regulation of hair follicle development (12); positive regulation of nervous system development (366); positive regulation of epithelial cell proliferation involved in prostate gland development (3); positive regulation of dendritic spine development (72); positive regulation of cartilage development (37); positive regulation of sclerotome development (1); positive regulation of biomineral tissue development (60); positive regulation of neuron projection regeneration (17); positive regulation of synapse maturation (8); positive regulation of mitochondrial fission (25); positive regulation of kidney development (11); positive regulation of animal organ morphogenesis (40); positive regulation of neuron projection arborization (8); positive regulation of dendrite development (23); positive regulation of trophoblast cell migration (7); positive regulation of lymphangiogenesis (3); positive regulation of muscle tissue development (26); positive regulation of stem cell population maintenance (52); positive regulation of bone development (3); positive regulation of lactation (23); positive regulation of vasculature development (195); positive regulation of adipose tissue development (17); positive regulation of cardiac ventricle development (1); positive regulation of lung alveolus development (1); positive regulation of apoptotic process involved in development (8); positive regulation of vascular associated smooth muscle cell dedifferentiation (1); positive regulation of morphogenesis of an epithelium (43); positive regulation of branching morphogenesis of a nerve (2); positive regulation of artery morphogenesis (9); positive regulation of gonad development (13); positive regulation of determination of dorsal identity (3); positive regulation of mammary stem cell proliferation (1); positive regulation of myotome development (1); positive regulation of blood microparticle formation (2); positive regulation of mesoderm development (2); positive regulation of ovarian follicle development (5); positive regulation of lamellipodium morphogenesis (6); positive regulation of optic nerve formation (1); positive regulation of mesenchymal cell proliferation involved in ureter development (3); positive regulation of anterior head development (2); positive regulation of metanephric ureteric bud development (1)
Aspect: biological process
Further genes annotated only to more specific terms: 1536
Evidence codes: IEA electronic annotation

Genes annotated directly: involved in, IEA (17):
- Add1 (adducin 1)
- Ccn1 (cellular communication network factor 1)
- Cd40 (CD40 antigen)
- Fgfr2 (fibroblast growth factor receptor 2)
- Fgfr3 (fibroblast growth factor receptor 3)
- Fgfr4 (fibroblast growth factor receptor 4)
- Flt1 (FMS-like tyrosine kinase 1)
- Mul1 (mitochondrial ubiquitin ligase activator of NFKB 1)
- Notch4 (notch 4)
- Nrg1 (neuregulin 1)
- Pik3cd (phosphatidylinositol-4,5-bisphosphate 3-kinase catalytic subunit delta)
- Prkca (protein kinase C, alpha)
- Prkcb (protein kinase C, beta)
- Rreb1 (ras responsive element binding protein 1)
- Runx1 (runt related transcription factor 1)
- Runx3 (runt related transcription factor 3)
- Tgfbr2 (transforming growth factor, beta receptor II)
